Organism: Mus musculus
Source: Alliance of Genome Resources disease annotations
Evidence codes: IEA electronic annotation

Associated genes (1):
- Muc1 (mucin 1, transmembrane): marker via orthology, IEA based on MUC1 (Hsa)

Disease: bird fancier's lung
An extrinsic allergic alveolitis which is caused by inhalation of antigens from avian excreta. The disease has symptom abrupt onset of dyspnea, has symptom cough, has symptom malaise, and has symptom fever, after exposure to antigen.
Identifier: DOID:13891
Synonyms: avian hypersensitivity pneumonitides; Avian Hypersensitivity Pneumonitis; bird breeder's lung; Bird Fancier's Lungs; Bird Fancier Lung; Bird Fanciers Lung
Parent terms: is a extrinsic allergic alveolitis; is a Occupational Diseases
